Organism: Homo sapiens
Source: Enrichr library Rare Diseases AutoRIF Gene Lists
Set type: genes associated with a disease
Resource: https://amp.pharm.mssm.edu/geneshot/

Genes (111):
AFP, AGA, AKT1, AMH, AMHR2, BAD, BAX, BCL2, BCR, BOLL, BRCA1, BRCA2, CA2, CALB2, CASP3, CASP8, CAST, CCND1, CCND2, CD34, CD68, CD99, CDK4, CDKN1B, CDKN2A,
CEACAM5, CTNNB1, CYP11A1, CYP11B1, CYP17A1, CYP19A1, DBP, DICER1, DROSHA, EGF, EGFR, ERBB2, FANCD2, FAS, FOS, FOXL2, FSHR, GAN, GATA4, GDA, GDF9, GNAS, HSD17B2, IDE, IGF1R,
INHA, INSL3, JAZF1, KIT, KRT7, KY, LAT, LCT, LHCGR, MAK, MBP, MEN1, MKI67, MLANA, MTOR, MUC16, MYC, NODAL, NR0B1, NR5A1, PAX8, PCNA, PDGFB, PDGFRB, POLE,
POMC, POU5F1, PRKAR1A, PRL, PTEN, PTGS2, PTH, PTHLH, REN, SALL4, SCT, SF1, SHBG, SMAD1, SMAD2, SMAD3, SMAD4, SMAD5, SOX10, SOX9, SP1, SP3, SRC, SRD5A2, SRY,
SST, STAR, STK11, TERT, TG, TGFBR3, TNF, TP53, TSPO, VIP, WT1

Gene list: Gynandroblastoma
